TBBT
Homo sapiens, DGIdb

Targets (8):
- ATAD5 (ATPase family AAA domain containing 5): DTC
- ATXN2 (ataxin 2): DTC
- CYP3A4 (cytochrome P450 family 3 subfamily A member 4): DTC
- KAT2A (lysine acetyltransferase 2A): DTC
- NFE2L2 (NFE2 like bZIP transcription factor 2): DTC
- NFKB1 (nuclear factor kappa B subunit 1): DTC
- USP1 (ubiquitin specific peptidase 1): DTC
- VDR (vitamin D receptor): DTC
